MAFG (MAF bZIP transcription factor G)
Homo sapiens, ChEA3 tissue library, adipose

Content: genes co-expressed with the factor in samples of this tissue

Co-expressed genes (300):
FZD8, RUSC2, SLC3A2, ASB1, COL16A1, PPP1R18, ELK1, IRAK1, SYDE1, FKRP, ABCC1, NAB2, QSOX1, SESN2, SCARF2, CBX4, ZNF668, MMP14, POFUT2, ZDHHC5, RAB11FIP5, BRSK1, TEAD3, TXLNA, AJUBA,
CLCF1, SEC61A1, ANKRD52, PVR, GLI2, KCTD17, GARS1, CANT1, PDLIM4, SERPINH1, MARS1, RTL6, CTDP1, TNFRSF12A, CLSTN1, CDH2, PLXNA1, VASN, PDLIM7, ARFGAP1, MARVELD1, CDR2L, AP3D1, LRP10, BICD2,
SLC35A2, IER5L, ZNF408, KIRREL1, CNNM4, ARHGAP39, DAPK3, GALNT10, MSC, RARA, AFAP1, PIP5K1C, SRF, ARHGEF18, CHPF2, KLF16, SLC9A1, UBE2Z, IER3, CPLANE2, BBC3, PIP5K1A, PTK7, SH3BP4, NCDN,
B3GNT9, PPP5C, SPATA2, ZNF319, KCTD15, SLC7A1, LRP12, NGF, ADAMTS7, MRTFA, NACC1, TRAF4, ZC3H7B, STT3A, INHBA, CBX6, MICAL2, HOMER3, SACK1G, CTPS1, CKAP4, EPHB3, ACTN1, GDF15, TMEM115,
KCTD5, MTHFD2, RAI14, MICALL2, PTBP1, BCAR1, MNMIP1, EXT1, COLGALT1, SRC, ADM2, RIC8A, SLC35B2, SLC39A13, DOK4, GMEB2, GPSM1, ZNF598, CHST14, RELL2, TM9SF1, NCS1, CERCAM, SLC38A7, ATXN7L3,
RNF216, TPM2, EVA1A, COL1A2, B4GALT3, MOGS, RCC2, FEZ1, SAMD4B, ASB6, ZNF628, TEKTIP1, RNF4, TMEM250, ANTXR1, ZSWIM4, SLC6A9, TRPV4, FLNC, SPINDOC, SPHK1, MEX3B, PLOD3, ABTB2, GSDME,
ULBP2, CD276, MLLT1, ITGA11, CALU, NDST1, CHAC1, HIRA, PDE1C, MRC2, FN1, COMT, JOSD1, CHPF, TLCD3A, ZBED4, ERCC2, CNN2, TICAM1, SPOCK1, U2AF2, GATAD2A, THBS1, PPP1R37, INPPL1,
TCF3, BAMBI, BASP1, PTTG1IP, TGFB1I1, CMKLR2, EMILIN1, CARM1, NRG1, TNFRSF10B, ENTPD7, RAB33A, UCK2, MANF, NAT14, VARS1, HMGXB3, SLC1A5, COPG1, CBARP, MGAT4B, DGCR2, MFAP2, COL5A1, BAX,
RAI1, SHMT2, MARCHF4, LSM14B, EFEMP2, PLK3, GBA1, P3H1, CLIP2, NOL6, ARSB, GANAB, RHBDF1, RRBP1, KDM5B, VEGFC, ATP2A2, RNH1, RAVER1, AXIN1, PYCR1, MEIS3, PLCB3, DDAH1, TMEM185B,
DLG4, ABL1, ERF, SMYD3, WDR1, CDC42EP1, ALPK2, CBS, SMPD1, ZMYND19, POGLUT2, HSPA13, LRRC42, RP11-196G11.1, FKBP10, P4HB, LIMS4, CSNK1G2, PRELID3A, GADD45A, TPBG, SCAMP4, DAGLB, SCYL1, CCDC74A,
PODNL1, IRF2BP1, POLR3D, RND3, HSPH1, LRRC73, DNAJC5, METRNL, ITGBL1, HHIPL1, MBOAT7, TAF6, UNC5B, DDOST, SIRT6, PLOD1, FBLIM1, P4HA2, SPRN, WRNIP1, ZNF497, RAB34, GNA11, SPSB2, MTHFD1L,
THBS2, COL12A1, TMEM240, PLXNB2, TGIF1, SH3BP5L, GPC1, P4HA3, TRAF7, ABCF1, FAAP100, HM13, LMO7, KHSRP, PRRX2, TMEM217, FAF2, TOR1A, CHMP1A, PCDHGB5, ADAMTS2, COL1A1, TOM1, ATP13A1, BGN
